# cuticle carbohydrate surface variant

Organism: Caenorhabditis elegans
Source: WormBase phenotype annotations

Animals exhibit an altered display of glycosylated proteins or lipids or altered access to glycosylated moieties along their surface from that observed in control animals of the same developmental stage. In C. elegans, variations in surface accessible glycosylated species are often revealed by altered lectin-binding from that observed in control animals.

Genes whose perturbation gives this phenotype (25):
- bus-8B (Alpha-1,3/1,6-mannosyltransferase ALG2): (allele) WBPaper00026735
- bus-10 (uncharacterized protein): (allele) WBPaper00026735
- bus-15: (allele) WBPaper00026735
- bus-4 (N-acetylgalactosaminide beta-1,3-galactosyltransferase): (allele) WBPaper00026735
- daf-14 (Smad-related protein daf-14): (allele) WB:WBVar00088567
- srf-4: (allele) WBPaper00001576
- srf-5 (WAP domain-containing protein): (allele) WBPaper00001576; (allele) WBPaper00026735
- ceh-60 (Homeobox protein ceh-60): (allele) WBPaper00058801
- srf-2 (Glycosyltransferase family 92 protein F59C6.8): (allele) WBPaper00001576; (allele) WBPaper00026735; (allele) WBPaper00029153
- srf-9: (allele) WBPaper00001576
- glf-1 (Amine oxidase domain-containing protein): (allele) WBPaper00035194
- 21ur-8828 (ncRNA): (allele) WBPaper00035194
- bus-18 (Lysophosphatidylinositol acyltransferase 10): (allele) WBPaper00026735
- srf-10: (allele) WBPaper00026735
- srf-3 (UDP-galactose/UDP-N-acetylglucosamine transporter srf-3): (allele) WBPaper00001576; (allele) WBPaper00026735; (allele) WBPaper00029153
- bus-16: (allele) WBPaper00026735
- bus-5 (dTDP-D-glucose 4,6-dehydratase): (allele) WBPaper00026735
- 21ur-15611 (ncRNA): (allele) WBPaper00035194
- ptr-15 (SSD domain-containing protein): (allele) WBPaper00026735; (allele) WB:WBVar00144940
- bus-12 (uncharacterized protein): (allele) WBPaper00026735
- bus-19 (VTT domain-containing protein): (allele) WB:WBVar00145049; (allele) WB:WBVar00145057
- lin-22 (Helix-loop-helix protein lin-22): (allele) WBPaper00001576
- srf-8: (allele) WBPaper00001576
- bus-17 (Hexosyltransferase): (allele) WBPaper00026735; (allele) WBPaper00029153; (allele) WB:WBVar00145053
- bus-14: (allele) WBPaper00026735

Identifier: WBPhenotype:0001411
Parent terms: is a pericellular component physiology phenotype
